Gene list: TG(18:3(6Z,9Z,12Z)/18:4(6Z,9Z,12Z,15Z)/20:3n6)
Species: Homo sapiens
Database: Harmonizome dataset HMDB Metabolites of Enzymes
Link: http://www.hmdb.ca/metabolites/HMDB53183
Set type: metabolite
Association: protein-metabolite associations by manual literature curation
Measurement: association by literature curation

Genes (34):
CEL, APOE, CES1, P4HB, CETP, LPL, MOGAT3, APOB, APOC3, LIPA, CPT2, SLC27A1, APOA4, PNPLA4, DGAT1, DGAT2, CPT1A, LIPC, LIPG, PNLIPRP2, LIPF, APOA5, PNLIPRP1, CD36, MGLL,
APOA1, PLB1, PNPLA3, MTTP, PNLIP, MOGAT1, LIPE, MOGAT2, CPT1B
